Organism: Mus musculus
Source: MSigDB 2026.2.Mm, Mammalian Phenotype Ontology

Members (25):
Tmod1, Foxo1, Eng, Cxadr, Tmed2, Wasl, Sp4, Fhod3, Dennd1a, Ptk2, Etv2, Ttn, Hsp90ab1, Pinx1, Elp1, Arid1a, Slc8a1, Tnnt2, Egfl7, Csnk2a1, Kat7, Ryr2, F2r, Tpm1, Mecr

Set: MP_ABSENT_HEARTBEAT
lack of a spontaneously beating heart (usually due to defects in the calcium delivery mechanism or loss of a functional contractile apparatus)
Exact source: MP:0004086
